Organism: Homo sapiens
Source: Enrichr library Rummagene transcription factors
Set type: gene sets mined from supplementary tables of open-access papers
Resource: https://rummagene.com/

Genes (38):
AUTS2 N4BP3 JARID2 AK5 RASSF2 CASP3 PSIP1 ZNF202 ZNF652 EFNA3 PLXNC1 PBX1 NKAIN4 ANAPC1 BEND3 TSC22D1 SLC39A14 SATB1 LHPP MOGAT1 CEP85 DNAJB6 PRKAR2B QSER1 QTRT2
MAX SERINC5 FKBP4 NSUN7 PRDX2 UBE2E3 ZC4H2 SLCO3A1 PCBP1 POU2F2 MICU1 CAMKV PLP1

Set: PMC8390679-41467 2021 25186 MOESM5 ESM.xlsx-SOX2-Unnamed 1 SOX2
Study: PMC8390679
